# cell cycle G1/S phase transition

Organism: Rattus norvegicus
Source: Gene Ontology annotations
Aspect: biological process
Evidence codes: IEA electronic annotation; ISO sequence orthology

The cell cycle process by which a cell in G1 phase commits to S phase.

Genes annotated directly (4):
- Hinfp (histone H4 transcription factor): involved in, ISO
- Ccna2 (cyclin A2): involved in, IEA; ISO
- Npat (nuclear protein, co-activator of histone transcription): involved in, IEA; ISO
- Map3k11 (mitogen-activated protein kinase kinase kinase 11): involved in, IEA; ISO

Further genes annotated to more specific terms (67):
- Abcg2 (ATP binding cassette subfamily G member 2)
- Acvr1b (activin A receptor type 1B)
- Cacul1 (CDK2-associated, cullin domain 1)
- Camk2a (calcium/calmodulin-dependent protein kinase II alpha)
- Camk2b (calcium/calmodulin-dependent protein kinase II beta)
- Camk2d (calcium/calmodulin-dependent protein kinase II delta)
- Camk2g (calcium/calmodulin-dependent protein kinase II gamma)
- Ccna1 (cyclin A1)
- Ccnb1 (cyclin B1)
- Ccnb2 (cyclin B2)
- Ccnb3 (cyclin B3)
- Ccnd1 (cyclin D1)
- Ccnd2 (cyclin D2)
- Ccnd3 (cyclin D3)
- Ccne1 (cyclin E1)
- Ccne2 (cyclin E2)
- Ccnf (cyclin F)
- Ccng1 (cyclin G1)
- Ccni (cyclin I)
- Ccnjl (cyclin J-like)
- Ccno (cyclin O)
- Cdc25a (cell division cycle 25A)
- Cdk1 (cyclin-dependent kinase 1)
- Cdk2 (cyclin dependent kinase 2)
- Cdk4 (cyclin-dependent kinase 4)
- Cdkn1b (cyclin-dependent kinase inhibitor 1B)
- E2f1 (E2F transcription factor 1)
- E2f3 (E2F transcription factor 3)
- Eif4e (eukaryotic translation initiation factor 4E)
- Eif4ebp1 (eukaryotic translation initiation factor 4E binding protein 1)
- Fbxo43 (F-box protein 43)
- Gpr132 (G protein-coupled receptor 132)
- Hspa8 (heat shock protein family A (Hsp70) member 8)
- Id4 (inhibitor of DNA binding 4)
- Iqgap3 (IQ motif containing GTPase activating protein 3)
- Itgb1 (integrin subunit beta 1)
- Lats1 (large tumor suppressor kinase 1)
- Lats2 (large tumor suppressor kinase 2)
- Mnat1 (MNAT1 component of CDK activating kinase)
- Myb (MYB proto-oncogene, transcription factor)
- Myc (MYC proto-oncogene, bHLH transcription factor)
- Nasp (nuclear autoantigenic sperm protein)
- Nfatc1 (nuclear factor of activated T-cells 1)
- Paics (phosphoribosylaminoimidazole carboxylase and phosphoribosylaminoimidazolesuccinocarboxamide synthase)
- Phf8 (PHD finger protein 8)
- Pias1 (protein inhibitor of activated STAT, 1)
- Pim2 (Pim-2 proto-oncogene, serine/threonine kinase)
- Plk2 (polo-like kinase 2)
- Plk3 (polo-like kinase 3)
- Pole (DNA polymerase epsilon, catalytic subunit)
- Ppat (phosphoribosyl pyrophosphate amidotransferase)
- Ppp3ca (protein phosphatase 3 catalytic subunit alpha)
- Ppp6c (protein phosphatase 6, catalytic subunit)
- Rb1 (RB transcriptional corepressor 1)
- Rbbp8 (RB binding protein 8, endonuclease)
- Rcc1 (regulator of chromosome condensation 1)
- Rhou (ras homolog family member U)
- Rps6 (ribosomal protein S6)
- Rps6kb1 (ribosomal protein S6 kinase B1)
- Skp2 (S-phase kinase associated protein 2)
- Spdya (speedy/RINGO cell cycle regulator family member A)
- Taf10 (TATA-box binding protein associated factor 10)
- Tcf19 (transcription factor 19)
- Trim71 (tripartite motif containing 71)
- Usp26 (ubiquitin specific peptidase 26)
- Usp29 (ubiquitin specific peptidase 29)
- Usp37 (ubiquitin specific peptidase 37)

Identifier: GO:0044843
Parent terms: is a cell cycle phase transition
Child terms with annotated genes: G1/S transition of mitotic cell cycle (69)
